Organism: Caenorhabditis elegans
Source: Gene Ontology annotations
Aspect: cellular component
Evidence codes: EXP inferred from experiment; IBA biological aspect of ancestor; IDA direct assay; IEA electronic annotation; ISS sequence or structural similarity; TAS traceable author statement

Genes annotated directly (53):
- nra-4 (Nicotinic receptor-associated protein 4): is active in, IBA | located in, EXP PMID:19609303; IEA
- tag-340 (START domain-containing protein): colocalizes with, IBA
- mig-14 (Protein wntless homolog): located in, ISS PMID:18160346; ISS PMID:18160347
- sft-4 (Surfeit locus protein 4 homolog): located in, EXP PMID:29643117; IEA
- cni-1 (Protein cornichon homolog 1): is active in, IBA | located in, EXP PMID:24094107; IEA
- algn-8 (Dolichyl pyrophosphate Glc1Man9GlcNAc2 alpha-1,3-glucosyltransferase): is active in, ISS; IBA | located in, ISS; IEA
- fic-1 (Protein adenylyltransferase fic-1): located in, EXP PMID:27138431; IEA
- pigv-1 (GPI mannosyltransferase pigv-1): is active in, IBA | located in, EXP PMID:25807459; IEA
- mom-1 (Protein-serine O-palmitoleoyltransferase porcupine): located in, ISS PMID:9288750
- cnx-1 (Calnexin): is active in, IBA | located in, IEA; ISS PMID:16256074
- tcc-1 (Ribosome-binding protein 1): located in, IDA PMID:23699393
- rhy-1 (Regulator of hypoxia-inducible factor 1): located in, EXP PMID:16980385; IEA
- cnep-1 (CTD nuclear envelope phosphatase 1 homolog): located in, ISS
- spe-4 (Presenilin spe-4): located in, EXP PMID:9819355; IEA
- ire-1 (Serine/threonine-protein kinase;non-specific serine/threonine protein kinase): located in, IEA; ISS PMID:11779465
- seip-1 (Seipin): is active in, IBA | located in, IDA PMID:38454882; IEA
- nra-2 (Nicalin): is active in, IBA | located in, EXP PMID:19609303; IEA
- sur-7 (SUppressor of activated let-60 Ras): located in, IDA PMID:14685271
- unc-36 (Voltage-dependent calcium channel unc-36): located in, IDA PMID:19718034
- fat-7 (Delta(9)-fatty-acid desaturase fat-7): is active in, IBA | located in, TAS PMID:10872837
- crld-1 (Protein disulfide isomerase crld-1): located in, EXP PMID:30407909; IEA
- fat-6 (Delta(9)-fatty-acid desaturase fat-6): is active in, IBA; ISS PMID:10872837
- fce-2 (CAAX prenyl protease 2): is active in, IBA | located in, IEA; ISS
- abu-1 (Activated in Blocked Unfolded protein response): is active in, IBA | located in, IDA PMID:12186849
- paf-2 (Platelet-activating factor acetylhydrolase homolog 2): located in, ISS PMID:15340150
- pign-1 (GPI ethanolamine phosphate transferase 1): is active in, IBA | located in, IDA PMID:27980068; IEA
- rtcb-1 (RNA-splicing ligase RtcB homolog): located in, ISS PMID:25366321
- calf-1 (CAlcium channel Localization Factor): located in, IDA PMID:19718034
- rnf-121 (E3 ubiquitin ligase rnf-121): is active in, IBA | located in, IDA PMID:20357004; IEA
- myrf-2 (Myelin regulatory factor homolog 2, N-terminal): is active in, IBA | located in, EXP PMID:28441531; IEA
- pek-1 (Eukaryotic translation initiation factor 2-alpha kinase pek-1): located in, IEA; ISS PMID:11779465
- pod-2 (acetyl-CoA carboxylase;biotin carboxylase): located in, ISS PMID:14527340
- dnj-1 (DnaJ homolog subfamily B member 1): is active in, IBA | located in, IDA PMID:27916661; IEA
- myrf-1 (Myelin regulatory factor homolog 1, N-terminal): is active in, IBA | located in, EXP PMID:28441531; IEA
- odr-8 (Ufm1-specific protease): located in, EXP PMID:23449979; EXP PMID:24603482; IEA
- elo-4 (Putative fatty acid elongase 4): is active in, IBA | located in, ISS
- hyl-1 (Ceramide synthase hyl-1;TLC domain-containing protein): located in, ISS PMID:9872981
- algn-11 (GDP-Man:Man(3)GlcNAc(2)-PP-Dol alpha-1,2-mannosyltransferase): is active in, ISS; IBA | located in, ISS; IEA
- erl-1 (Erlin): is active in, IBA | located in, IDA PMID:22269071; IEA
- tmem-189 (Lipid desaturase domain-containing protein): located in, ISS PMID:31604315
- pkd-2 (Polycystin-2): located in, IDA PMID:18037411; IEA
- K05C4.2 (Protein jagunal homolog): is active in, IBA | located in, IEA; ISS
- fat-1 (Omega-3 fatty acid desaturase fat-1): is active in, ISS PMID:41242696
- sel-1 (S5 DRBM domain-containing protein): is active in, IDA PMID:41174002; IBA
- imp-1 (IntraMembrane Protease (IMPAS) family): located in, ISS PMID:15533247
- tmem-131 (Transmembrane protein 131 homolog): located in, IDA PMID:32095531; IEA
- paf-1 (1-alkyl-2-acetylglycerophosphocholine esterase): located in, ISS PMID:15340150
- npp-20 (Protein SEC13 homolog): located in, EXP PMID:21478858; IEA
- F22B5.10 (Calcium load-activated calcium channel homolog): is active in, IBA | located in, IEA; ISS
- ret-1 (Reticulon-like protein): is active in, IBA | located in, IEA; ISS PMID:12054525
- ZK973.11 (Thioredoxin domain-containing protein): located in, IEA; ISS PMID:15623505
- elo-3 (Putative fatty acid elongase 3): is active in, IBA | located in, ISS
- strl-1 (START domain-containing protein;Steroidogenic acute regulatory-like protein 1): colocalizes with, IBA

Genes annotated directly: is active in, IBA (118):
abhd-12, abu-10, abu-11, abu-15, abu-2, abu-4, abu-5, abu-6, abu-7, abu-8, abu-9, acs-20, acs-22, appg-2, bus-24, C14A4.8, C14B9.3, C31H2.4, C35D10.10, C42C1.19, C47A4.1, ccdc-47, cept-1, cept-2, crt-1,
D1007.15, dhcr-7, dnj-2, dnj-26, dpm-1, drd-1, egli-1, elo-1, elo-2, elo-5, elo-6, elo-7, elo-8, elo-9, ept-1, ergi-1, erp-44.1, erp-44.2, erp-44.3, F26F2.7, F32D1.3, F35C8.5, F36H9.5, F42G2.5, F47B8.10,
F49E12.10, F49E12.12, F53B1.2, F58E6.5, fat-5, hpd-1, hpo-8, idpp-9, ile-1, ile-2, K11H12.8, marc-6, memb-2, nstp-1, nstp-2, ooc-3, osm-10, pigg-1, pqn-16, pqn-2, pqn-54, pqn-57, pqn-71, pqn-76, pqn-78,
pqn-79, pqn-90, pqn-91, pst-1, pst-2, R03E9.2, R07E5.7, selt-1.1, selt-1.2, sms-1, sms-2, sms-3, sms-5, T09D3.3, T10C6.6, T11G6.2, T11G6.3, T11G6.4, T19C3.4, T23B12.5, T24H7.9, T26C5.3, tag-120, tbc-20, tmbi-4,
tmem-258, tram-1, ufl-1, vti-1, W09G3.8, xbx-6, Y37E11AM.3, Y38F1A.8, Y38F2AR.10, Y41E3.8, Y42H9AR.2, Y5H2A.4, ZC196.2, zipt-13, zipt-17, zipt-7.1, zipt-7.2, ZK185.4

Genes annotated directly: located in, ISS; IEA (20):
spcs-2 let-268 spcs-1 spcs-3 T26C12.1 sbp-1 B0495.7 tric-1B.1 dhcr-24 atg-2 stt-3 tric-1B.2 ubxn-4 ufbp-1 srdf-3 rib-2 sar-1 art-1 F44B9.5 C44B7.11

Genes annotated directly: is active in, IBA | located in, ISS; IEA (10):
cup-2, rfth-1, memb-1, agmo-1, algn-9, fce-1, algn-12, der-2, pgap-2, catp-8

Genes annotated directly: located in, IEA (110):
- ostb-1 (Dolichyl-diphosphooligosaccharide--protein glycosyltransferase 48 kDa subunit)
- dolk-1 (dolichol kinase)
- fmo-1 (Flavin-containing monooxygenase)
- odr-4 (Odorant response abnormal protein 4)
- algn-1 (Chitobiosyldiphosphodolichol beta-mannosyltransferase)
- tex-2 (SMP-LTD domain-containing protein)
- tat-3 (Phospholipid-transporting ATPase)
- R186.3 (ADP-ribosylation factor-related protein 1)
- trap-2 (Translocon-associated protein subunit beta)
- cdc-48.1
- spl-1 (Sphingosine-1-phosphate lyase)
- srdf-2.2 (3-oxo-5alpha-steroid 4-dehydrogenase (NADP(+)))
- emc-1 (ER membrane protein complex subunit 1;WD_REPEATS_REGION domain-containing protein)
- fmo-5 (Flavin-containing monooxygenase)
- sec-11 (Signal peptidase complex catalytic subunit SEC11)
- algn-3 (dolichyl-P-Man:Man5GlcNAc2-PP-dolichol alpha-1,3-mannosyltransferase)
- Y43F8C.7 (ER membrane protein complex subunit 10)
- sel-12 (Presenilin sel-12)
- cdc-48.2
- Y38F1A.2 (E3 ubiquitin-protein ligase RNF170)
- C45B11.6 (Epoxide hydrolase)
- serp-1.2
- dnj-29 (J domain-containing protein)
- pigs-1 (GPI transamidase component PIG-S)
- F09E5.11 (Transmembrane protein 199)
- F44E7.9 (Rab5-interacting protein)
- M01E11.1 (Protein-S-isoprenylcysteine O-methyltransferase)
- algn-14 (UDP-N-acetylglucosamine transferase subunit ALG14)
- sec-61.A (Translocon Sec61/SecY plug domain-containing protein)
- C01F1.6 (Ankyrin repeat domain-containing protein)
- spl-3 (sphinganine-1-phosphate aldolase)
- sec-24.1 (Protein transport protein Sec24C)
- F26F4.9 (DUF3149 domain-containing protein;Glutaredoxin domain-containing protein)
- pigw-1 (Phosphatidylinositol-glycan biosynthesis class W protein)
- W08F4.3 (Sigma non-opioid intracellular receptor 1)
- erd-2.1 (ER lumen protein-retaining receptor erd-2.1)
- sqv-6 (Xylosyltransferase sqv-6;protein xylosyltransferase)
- sel-11 (E3 ubiquitin-protein ligase hrd-1)
- ceh-93 (Homeobox domain-containing protein)
- cyp-42A1 (Cytochrome P450 4V2)
- ubc-26 (Ubiquitin-conjugating enzyme E2 J2)
- imp-2 (Intramembrane protease 2)
- dnj-8 (DnaJ homolog subfamily C member 16;Thioredoxin domain-containing protein)
- algn-2 (Alpha-1,3/1,6-mannosyltransferase ALG2)
- ribo-1 (Dolichyl-diphosphooligosaccharide--protein glycosyltransferase subunit 1)
- doxa-1 (Dual oxidase maturation factor 1)
- algn-7 (UDP-N-acetylglucosamine--dolichyl-phosphate N-acetylglucosaminephosphotransferase)
- dnj-27 (DnaJ homolog subfamily C member 10;Thioredoxin domain-containing protein)
- ZK686.3 (putative dolichyl-diphosphooligosaccharide--protein glycosyltransferase subunit 3)
- lnp-1
- pitp-1 (DDHD domain-containing protein)
- pgap-1 (GPI inositol-deacylase)
- cytb-5.1 (Cytochrome b5)
- fmo-3 (Flavin-containing monooxygenase)
- icmt-1 (Protein-S-isoprenylcysteine O-methyltransferase)
- F49E8.8 (Phosphatidylinositol-glycan biosynthesis class F protein)
- ubc-15 (UBC core domain-containing protein;UBIQUITIN_CONJUGAT_2 domain-containing protein;Ubiquitin-conjugating enzyme E2 J2)
- hop-1 (Presenilin hop-1)
- srdf-2.1 (3-oxo-5alpha-steroid 4-dehydrogenase (NADP(+)))
- bus-18 (Lysophosphatidylinositol acyltransferase 10)
- algn-10 (Dol-P-Glc:Glc(2)Man(9)GlcNAc(2)-PP-Dol alpha-1,2-glucosyltransferase)
- C47E12.3 (alpha-1,2-Mannosidase)
- ZK418.5 (BOS complex subunit TMEM147)
- sec-20 (Sec20 C-terminal domain-containing protein)
- sec-61.G (Protein transport protein Sec61 subunit gamma)
- pssy-1 (Phosphatidylserine synthase)
- pigm-1 (GPI alpha-1,4-mannosyltransferase I, catalytic subunit)
- perm-3 (ER membrane protein complex subunit 4)
- pigu-1 (GPI transamidase component GAB1)
- dpy-11 (Thioredoxin-related transmembrane protein 1)
- ostd-1 (Dolichyl-diphosphooligosaccharide--protein glycosyltransferase subunit 2)
- fmo-2 (Flavin-containing monooxygenase)
- pen-2 (Gamma-secretase subunit pen-2)
- arv-1 (Protein ARV)
- K10C3.4 (Transmembrane protein 98)
- emb-8 (NADPH--cytochrome P450 reductase)
- mboa-6 (Lysophospholipid acyltransferase 5)
- fmo-4 (Flavin-containing monooxygenase)
- K08F4.3 (Translocon-associated protein subunit beta)
- bus-8B (Alpha-1,3/1,6-mannosyltransferase ALG2)
- cisd-1 (CDGSH iron-sulfur domain-containing protein 2 homologue;Iron-binding zinc finger CDGSH type domain-containing protein)
- sec-23 (Protein transport protein SEC23)
- pssy-2 (Phosphatidylserine synthase)
- erg-28 (putative ergosterol biosynthetic protein 28 homolog)
- Y7A5A.1 (Delta(24)-sterol reductase)
- Y57G11C.33 (Ras modification protein ERF4)
- spl-2 (sphinganine-1-phosphate aldolase)
- ostf-4 (Dolichyl-diphosphooligosaccharide--protein glycosyltransferase subunit 4)
- serp-1.1
- emc-5 (Membrane magnesium transporter)
- spgt-1 (Defect at low temperature protein 1)
- dad-1 (Dolichyl-diphosphooligosaccharide--protein glycosyltransferase subunit dad-1)
- sec-24.2 (uncharacterized protein)
- F13H10.8 (ABC transporter permease;Small subunit of serine palmitoyltransferase)
- trap-4 (Translocon-associated protein subunit delta)
- trap-3 (Translocon-associated protein subunit gamma)
- wrb-1 (Guided entry of tail-anchored proteins factor 1)
- lpd-3 (Bridge-like lipid transfer protein family member 1 C-terminal domain-containing protein)
- fath-1 (Fatty acid 2-hydroxylase)
- erd-2.2 (ER lumen protein-retaining receptor erd-2.2)
- W01A11.1 (Epoxide hydrolase;Microsomal epoxide hydrolase)
- use-1 (Vesicle transport protein USE1)
- emc-6 (ER membrane protein complex subunit 6)
- mans-3 (alpha-1,2-Mannosidase)
- ric-3 (Resistance to inhibitors of cholinesterase protein 3)
- F44E2.10 (Malectin domain-containing protein)
- trap-1 (Translocon-associated protein subunit alpha)
- jamp-1 (JNK1/MAPK8-associated membrane protein homolog)
- emc-2 (ER membrane protein complex subunit 2)
- sec-61.B (Protein transport protein Sec61 subunit beta)

Genes annotated directly: is active in, IBA | located in, IEA (40):
algn-5, algn-6, cdgs-1, dgat-2, dgtr-1, dpm-3, dpy-19, ergi-3, ero-1, esyt-2, F37B12.3, F38A1.8, F54H5.3, fitm-2, hmgr-1, hut-1, itr-1, jph-1, K07B1.4, K10B2.4, K11G12.6, mboa-1, mogs-1, pigb-1, pigo-1,
R07E5.19, R10E4.9, rom-3, rom-4, scp-1, sec-12, sec-22, sec-62, T06D8.9, tmem-208, vpr-1, Y53G8B.2, Y54G2A.18, yif-1, ZC328.3

Further genes annotated to more specific terms (21):
- C35D10.1 (ER membrane protein complex subunit 7 homolog)
- emc-3 (ER membrane protein complex subunit 3)
- F25H2.4 (MPN domain-containing protein)
- gpaa-1 (Chitin synthase;GPI transamidase component GAA1;GlycosylPhosphatidylinositol Anchor Attachment 1 homolog)
- imp-3 (IntraMembrane Protease (IMPAS) family)
- maco-1 (Macoilin)
- npl-4.1 (Nuclear protein localization protein 4 homolog 1)
- npl-4.2 (Nuclear protein localization protein 4 homolog 2)
- pifk-1B (Phosphatidylinositol 4-kinase beta)
- piga-1 (PIGA GPI anchor biosynthesis domain-containing protein)
- pigc-1 (Phosphatidylinositol N-acetylglucosaminyltransferase subunit C)
- pigk-1 (Putative GPI-anchor transamidase)
- pigt-1 (Phosphatidylinositol glycan, class T)
- pmr-1 (Calcium-transporting ATPase)
- rpl-27 (Large ribosomal subunit protein eL27)
- rps-26 (Small ribosomal subunit protein eS26)
- rps-28 (Small ribosomal subunit protein eS28)
- sca-1 (Calcium-transporting ATPase)
- ubc-6 (UBC core domain-containing protein)
- ufd-1 (Ubiquitin fusion degradation protein 1 homolog)
- unc-68 (Ryanodine receptor)

GO term: endoplasmic reticulum membrane
The lipid bilayer surrounding the endoplasmic reticulum.
Identifier: GO:0005789
Synonyms: ER membrane
Parent terms: is a organelle membrane; part of nuclear outer membrane-endoplasmic reticulum membrane network; part of endoplasmic reticulum subcompartment
Child terms with annotated genes: glycosylphosphatidylinositol-N-acetylglucosaminyltransferase (GPI-GnT) complex (2); ER ubiquitin ligase complex (2); signal peptidase complex (4); oligosaccharyltransferase complex (7); rough endoplasmic reticulum membrane (11); sarcoplasmic reticulum membrane (6); VCP-NPL4-UFD1 AAA ATPase complex (5); GPI-anchor transamidase complex (5); UDP-N-acetylglucosamine transferase complex (1); EMC complex (9); lumenal side of endoplasmic reticulum membrane (3); cytoplasmic side of endoplasmic reticulum membrane (6)
